Compound: Coralyne chloride
Species: Homo sapiens
Database: DSigDB
Evidence: ChEMBL activity

Targets (2):
- CYP3A4 (cytochrome P450 family 3 subfamily A member 4): Potency 15848.9 nM
- HSD17B10 (hydroxysteroid 17-beta dehydrogenase 10): Potency 25118.9 nM
